cellulose catabolic process
Aspergillus nidulans FGSC A4, Gene Ontology annotations

The chemical reactions and pathways resulting in the breakdown of cellulose, a linear beta1-4 glucan of molecular mass 50-400 kDa with the pyranose units in the -4C1 conformation.

Identifier: GO:0030245
Synonyms: cellulose breakdown; cellulose catabolism; cellulose degradation
Parent terms: is a cellulose metabolic process; is a beta-glucan catabolic process
Aspect: biological process
Evidence codes: IEA electronic annotation; IMP mutant phenotype

Genes annotated directly (2):
- ANIA_05808 (protein clrA): acts upstream of or within, IMP PMID:22532664
- ANIA_03369 (protein clrB): acts upstream of or within, IMP PMID:22532664

Genes annotated directly: involved in, IEA (21):
ANIA_01273, ANIA_02599, ANIA_10124, ANIA_10375, bglA, bglB, bglC, bglD, bglE, bglF, bglG, bglH, bglI, bglJ, bglK, bglL, bglM, bglN, bglO, btgE, cbhC
